Organism: Homo sapiens
Source: MSigDB 2026.2.Hs, GO biological process

Members (955):
AASS, ACE2, ACVR2B, AEBP1, AEBP2, AHRR, ALX1, AMOT, AMOTL2, ANKRD1, ANKRD2, ANXA4, APBB1, APBB2, APP, AR, ARID4A, ARID4B, ARID5A, ARID5B, ARX, ASCL1, ASCL2, ASCL3, ASCL4,
ASCL5, ATF2, ATF3, ATF4, ATF7, ATN1, ATXN1, ATXN1L, AURKB, BACH1, BACH2, BATF3, BCL11A, BCL6, BCL6B, BCOR, BCORL1, BEND3, BHLHE40, BHLHE41, BIN1, BMI1, BMP2, BMP4, BMP6,
BPTF, BRMS1, BRMS1L, BTRC, C1QBP, CABIN1, CALR, CAV1, CBFA2T3, CBFB, CBX2, CBX4, CBX5, CBX6, CBX7, CBX8, CC2D1A, CC2D1B, CCND1, CD36, CDC73, CDKN2A, CDX2, CEBPA, CEBPB,
CEBPG, CGGBP1, CHD3, CHD4, CHD5, CHD8, CIITA, CIRSR, CITED2, CNBP, CNOT1, CNOT2, COMMD1, COMMD6, COPS2, COQ7, CPEB3, CREB1, CREB3L1, CREBBP, CREBRF, CREM, CRY1, CRY2, CRYM,
CTBP1, CTBP2, CTCF, CTNNBIP1, CTNND1, CTR9, CUL2, CUX1, CUX2, CXXC5, DAB2, DAB2IP, DACH1, DACT1, DCAF1, DDIT3, DDX20, DDX5, DEAF1, DICER1, DKK1, DLG1, DLL4, DLX1, DLX4,
DMAP1, DMBX1, DMRT1, DNAJA3, DNAJB1, DNAJB4, DNMT1, DNMT3A, DNMT3B, DPF2, DR1, DRAP1, DUSP15, DUSP22, DUSP26, E2F1, E2F6, E2F7, E2F8, E4F1, EDN1, EDNRB, EED, EFNA1, EHMT1,
EHMT2, EID1, EID2, ELANE, ELK3, ELK4, ELOB, ELOC, EN1, EN2, ENG, ENO1, EOMES, EP300, EPC1, EPO, EPOP, ERF, ESR1, ESR2, ESRRA, ESX1, ETS2, ETV3, ETV5,
ETV6, ETV7, EZH1, EZH2, EZR, FASLG, FBLN5, FBP1, FERD3L, FEZF1, FEZF2, FGFR2, FHL2, FLCN, FLYWCH1, FNIP1, FNIP2, FOSB, FOXA2, FOXC1, FOXC2, FOXD3, FOXH1, FOXJ1, FOXK1,
FOXK2, FOXM1, FOXO1, FOXO3, FOXP1, FOXP2, FOXP3, FOXP4, FOXQ1, FOXR1, FOXS1, FRK, FST, FZD6, GADD45A, GATA1, GATA2, GATA3, GATA4, GATA5, GATA6, GATAD2A, GATAD2B, GFI1, GFI1B,
GLI2, GLI3, GLIS1, GLIS2, GLIS3, GPS2, GSC, GSTP1, GTF2IRD1, GZF1, H1-5, HAMP, HAND1, HCFC1, HCFC2, HCLS1, HDAC1, HDAC10, HDAC2, HDAC3, HDAC4, HDAC5, HDAC7, HDAC8, HDAC9,
HDGF, HELT, HES1, HES2, HES3, HES4, HES5, HES6, HES7, HESX1, HEXIM1, HEXIM2, HEY1, HEY2, HEYL, HHEX, HIC1, HIC2, HIF1AN, HINFP, HIPK2, HIVEP1, HJV, HMBOX1, HMGA2,
HMGB1, HMGB2, HMX1, HNF1A, HNRNPU, HOXA2, HOXA7, HOXB13, HOXB8, HOXD9, HSBP1, HSF1, HSF4, HSPA1A, ID1, ID2, ID3, ID4, IFI16, IFI27, IFNG, IGBP1, IGF2, IKZF5, IL33,
IL4, IMPACT, ING1, ING2, INSM1, INSM2, IRF2, IRF2BP1, IRF2BP2, IRF2BPL, IRF3, IRF7, IRF8, IRX1, IRX2, IRX3, IRX4, ISL1, ISX, JARID2, JAZF1, JDP2, JPH2, JUN, JUND,
KANK2, KAT14, KAT2A, KAT2B, KAT5, KCNIP3, KDM1A, KDM2A, KDM2B, KEAP1, KLF10, KLF11, KLF12, KLF16, KLF2, KLF3, KLF4, KLF7, KLF8, KMT5A, KRABD1, KRABD4, KRABD5, LARP7, LCOR,
LDB1, LDB2, LEF1, LEFTY1, LEP, LIN37, LMCD1, LMO4, LOXL2, LRRFIP1, LYAR, MACROH2A1, MACROH2A2, MAD2L2, MAEL, MAF, MAFB, MAFF, MAFG, MAFK, MAGEA1, MAGEA10, MAGEA11, MAGEA12, MAGEA13P,
MAGEA2, MAGEA2B, MAGEA3, MAGEA4, MAGEA6, MAGEA8, MAGEA9, MAGEA9B, MAGEB1, MAGEB10, MAGEB16, MAGEB17, MAGEB18, MAGEB2, MAGEB3, MAGEB4, MAGEB5, MAGEB6, MAGEB6B, MAGEC1, MAGEC2, MAGEC3, MAGED1, MAGED2, MAGED4,
MAGED4B, MAGEE1, MAGEE2, MAGEF1, MAGEH1, MAGEL2, MAP2K5, MAP3K10, MAX, MAZ, MBD1, MBD2, MBD3, MBD3L1, MBD3L2, MBD3L2B, MBD3L3, MBD3L4, MBD3L5, MBIP, MCPH1, MDFI, MDM2, MDM4, MECP2,
MED1, MED13, MED25, MEF2A, MEF2C, MEIS2, MEN1, MGA, MIER1, MIER2, MIER3, MIR101-1, MIR128-1, MITF, MLIP, MLX, MLXIPL, MMP12, MNT, MNX1, MORC3, MOSPD1, MSC, MSX1, MSX2,
MTA1, MTA2, MTA3, MTDH, MTF2, MUC1, MXD1, MXD3, MXD4, MXI1, MYB, MYC, MYOZ1, MYOZ2, MYPOP, MYT1L, MZF1, N4BP2L2, NACA, NACC1, NACC2, NANOG, NCK1, NCK2, NCOA5,
NCOR1, NCOR2, NDN, NEDD4, NELFE, NEUROG3, NFATC2, NFATC3, NFATC4, NFE2L1, NFE2L3, NFIB, NFIC, NFIL3, NFIX, NFKB1, NFKB2, NFKBIA, NFX1, NIF3L1, NIPBL, NKAP, NKX2-1, NKX2-5, NKX3-1,
NKX3-2, NKX6-1, NKX6-2, NKX6-3, NOC2L, NOG, NOP53, NOTCH1, NOTCH4, NR0B1, NR0B2, NR1D1, NR1D2, NR1H2, NR1H3, NR1H4, NR1I2, NR1I3, NR2C1, NR2C2, NR2E1, NR2F1, NR2F2, NR2F6, NR3C1,
NR4A2, NR4A3, NR6A1, NRIP1, NSD1, NSMCE3, NUPR2, OGT, ORC2, OSR1, OSR2, OTP, OTUD7B, OVOL1, OVOL2, OVOL3, PAF1, PARP1, PARP15, PARP9, PATZ1, PAWR, PAX4, PAX6, PCGF1,
PCGF2, PCGF6, PDE2A, PEG3, PER1, PER2, PER3, PHB1, PHF1, PHF12, PHF14, PHF19, PHF21A, PHF6, PIAS1, PIAS3, PITX2, PLA2G10, PLAGL1, PLK1, PLK3, POLE3, POU1F1, POU4F1, POU4F2,
POU5F1, POU6F1, PPARA, PPARD, PPARG, PPID, PPM1A, PRDM1, PRDM12, PRDM16, PRDM2, PRDM5, PRDM6, PRKN, PRNP, PROP1, PROX1, PRRX1, PSEN1, PSMD10, PTCH1, PTPRC, PURA, PURB, RALY,
RANBP2, RARA, RARB, RARG, RB1, RBBP4, RBBP7, RBPJ, RBX1, RELA, REST, RFC1, RIF1, RIPPLY1, RIPPLY2, RIPPLY3, RITA1, RNF2, RORC, RPL10, RPL23, RPS14, RREB1, RTF1, RUNX1,
RUNX3, RXRA, SALL1, SAMD1, SAMD11, SAMD7, SAP130, SAP30, SAP30L, SARS1, SATB1, SCAF4, SCAF8, SCRT1, SCRT2, SDCBP, SDR16C5, SEMA4D, SFPQ, SFRP4, SGF29, SHH, SHOX2, SIK1, SIN3A,
SIN3B, SINHCAF, SIRT1, SIRT2, SIRT6, SIRT7, SKI, SKIL, SKOR1, SKOR2, SLA2, SMAD3, SMAD4, SMAD5, SMAD7, SMARCA2, SMARCA4, SMURF2, SMYD2, SNAI1, SNAI2, SNAI3, SNCA, SNW1, SOX1,
SOX10, SOX11, SOX12, SOX13, SOX14, SOX15, SOX18, SOX2, SOX21, SOX3, SOX30, SOX4, SOX8, SOX9, SP100, SP2, SP3, SP5, SPDEF, SPEN, SPI1, SRC, SREBF2, SSX1, STAT1,
STAT3, STRN3, SUDS3, SUFU, SUMO1, SUPT4H1, SUPT5H, SUV39H1, SUV39H2, SUZ12, TADA3, TAF1, TAF3, TAF7, TAF9B, TBL1X, TBL1XR1, TBL1Y, TBX15, TBX18, TBX2, TBX20, TBX21, TBX22, TBX3,
TBX6, TBXT, TCERG1, TCF21, TCF23, TCF3, TCF7L2, TCFL5, TCP10L, TENM2, TET1, TFAP2A, TFAP2B, TFAP2C, TFDP1, TFEC, TGIF1, TGIF2, TGIF2LX, TGIF2LY, THAP1, THAP11, THAP5, THAP7, THRA,
THRB, TLE4, TLE5, TLE6, TMBIM6, TMPRSS6, TNF, TNFRSF4, TNFSF11, TNFSF4, TP53, TPR, TRAF6, TRIB1, TRIB3, TRIM27, TRIM33, TRIM37, TRO, TRPS1, TRPV1, TRPV4, TSC22D4, TWIST1, UBE2D1,
UBE2D3, UBE2I, UHRF1, URI1, USP2, USP9X, UXT, VAX1, VAX2, VDR, VEGFA, VHL, VPS72, VSX2, WDR5, WFS1, WT1, WWC1, WWC2, WWC3, WWP2, XBP1, XPO1, YAP1, YBX3,
YEATS2, YWHAZ, YY1, ZBED2, ZBED6, ZBTB1, ZBTB10, ZBTB12, ZBTB14, ZBTB16, ZBTB17, ZBTB18, ZBTB2, ZBTB20, ZBTB21, ZBTB25, ZBTB26, ZBTB32, ZBTB33, ZBTB34, ZBTB35, ZBTB37, ZBTB39, ZBTB4, ZBTB45,
ZBTB46, ZBTB49, ZBTB5, ZBTB6, ZBTB7A, ZBTB7B, ZBTB8A, ZC3H12A, ZC3H4, ZC3H6, ZC3H8, ZEB1, ZEB2, ZFHX3, ZFP36, ZFP90, ZFP92, ZFPM1, ZFPM2, ZGLP1, ZGPAT, ZHX1, ZHX2, ZKSCAN3, ZMYM5,
ZMYND8, ZNF107, ZNF117, ZNF132, ZNF133, ZNF134, ZNF136, ZNF140, ZNF141, ZNF148, ZNF155, ZNF174, ZNF175, ZNF177, ZNF182, ZNF189, ZNF202, ZNF205, ZNF208, ZNF217, ZNF219, ZNF221, ZNF224, ZNF225, ZNF226,
ZNF234, ZNF239, ZNF25, ZNF254, ZNF263, ZNF267, ZNF268, ZNF274, ZNF281, ZNF284, ZNF304, ZNF33A, ZNF33B, ZNF345, ZNF350, ZNF354B, ZNF354C, ZNF366, ZNF429, ZNF431, ZNF451, ZNF469, ZNF473, ZNF485, ZNF492,
ZNF493, ZNF512B, ZNF528, ZNF530, ZNF536, ZNF558, ZNF559-ZNF177, ZNF568, ZNF572, ZNF589, ZNF595, ZNF600, ZNF608, ZNF652, ZNF653, ZNF658, ZNF658B, ZNF667, ZNF668, ZNF675, ZNF678, ZNF682, ZNF683, ZNF688, ZNF692,
ZNF695, ZNF717, ZNF718, ZNF724, ZNF726, ZNF727, ZNF728, ZNF729, ZNF732, ZNF736, ZNF737, ZNF746, ZNF747, ZNF750, ZNF76, ZNF782, ZNF800, ZNF808, ZNF814, ZNF816, ZNF836, ZNF841, ZNF845, ZNF85, ZNF892,
ZNF91, ZNF92, ZNF93, ZNF98, ZNF99

Gene set: GOBP_NEGATIVE_REGULATION_OF_TRANSCRIPTION_BY_RNA_POLYMERASE_II
negative regulation of transcription by RNA polymerase II
Exact source: GO:0000122
